Dtx1 (deltex 1, E3 ubiquitin ligase)
Mus musculus, TFLink, small-scale evidence

Targets (1):
- Smarcc1 (SWI/SNF related BAF chromatin remodeling complex subunit C1): inferred by curator [TRRUST]; PMID 16341126, 29087512
